# Neuronal progenitor cell, Enteric neural crest

Organism: Mus musculus
Source: CellMarker 2.0
Tissue: Enteric neural crest
Condition: normal

Marker genes (1):
- TUJ1: experiment (PMID 31442438)

Papers: Activation of Hedgehog Signaling Promotes Development of Mouse and Human Enteric Neural Crest Cells, Based on Single-Cell Transcriptome Analyses. Gastroenterology 2019 (PMID 31442438)
